Phenotype: Lipogranulomatosis
Organism: Homo sapiens
Source: Human Phenotype Ontology gene annotations
Yellow nodules of lipoid material are deposited in the skin and mucosae. This gives rise to granulomatous reactions.
Identifier: HP:0040139
Parent terms: is a Granulomatosis; is a Abnormality of lysosomal metabolism

Genes with this phenotype in their diseases (1):
- ASAH1 (N-acylsphingosine amidohydrolase 1): Farber lipogranulomatosis (OMIM:228000)
